# AMED syndrome

Organism: Saccharomyces cerevisiae S288C
Source: Alliance of Genome Resources disease annotations
Evidence codes: IEA electronic annotation

A syndrome that is characterized by global developmental delay with impaired intellectual development, onset of bone marrow failure and myelodysplastic syndrome in childhood, and poor overall growth with short stature and that has material basis in homozygous or compound heterozygous mutation in the ADH5 gene on chromosome 4q accompanied by a specific homozygous or heterozygous allele in the ALDH2 gene (E504K) on chromosome 12q24. Defects in both of these genes are necessary for the disorder to manifest, consistent with digenic inheritance.

Associated genes (1):
- SFA1 (bifunctional alcohol dehydrogenase/S-(hydroxymethyl)glutathione dehydrogenase): implicated via orthology, IEA based on ADH5 (Hsa)

Identifier: DOID:0080952
Synonyms: AMEDS; AMED SYNDROME, DIGENIC; BMFS7; BONE MARROW FAILURE SYNDROME 7, DIGENIC
Parent terms: is a autosomal recessive disease; is a myelodysplastic syndrome; is a digenic disease; is a intellectual disability; is a Dwarfism; is a Developmental Disabilities
